Anaplastic Pleomorphic Xanthoastrocytoma
Homo sapiens, DisGeNET, all sources

UMLS: C4283858
Class: Neoplastic Process

Score below 0.1, mostly text-mined (10):
BRAF, CAT, CDKN2A, EZH2, H3-3A, H3-3B, IDH2, AZIN2, GADL1, LOC110806263
